GO Biological Process Annotations
Organism: Homo sapiens
Source: Harmonizome
curated annotations of genes with biological processes

## planar cell polarity pathway involved in cardiac right atrium morphogenesis
The series of molecular signals initiated by binding of a Wnt protein to a receptor on the surface of the target cell where activated receptors signal via downstream effectors including C-Jun N-terminal kinase (JNK) to modulate cytoskeletal elements and control cell polarity that contributes to the shaping of the cardiac right atrium. (Gene Ontology, GO_0061349)
Genes: WNT5A

## glucocorticoid mediated signaling pathway
A series of molecular signals mediated by the detection of a glucocorticoid hormone. (Gene Ontology, GO_0043402)
Genes: NR3C1

## late endosome to golgi transport
The directed movement of substances from late endosomes to the Golgi. (Gene Ontology, GO_0034499)
Genes: GCC2, RAB7B, SGSM2

## semaphorin-plexin signaling pathway involved in neuron projection guidance
Any semaphorin-plexin signaling pathway that is involved in neuron projection guidance. (Gene Ontology, GO_1902285)
Genes: NRP1, NRP2, PLXNA3, PLXNA4, SEMA3A, SEMA3F

## positive regulation of central b cell tolerance induction
Any process that activates or increases the frequency, rate, or extent of central B cell tolerance induction. (Gene Ontology, GO_0002897)
Genes: FOXJ1

## regulation of inorganic anion transmembrane transport
Genes: ANO9, CFTR, SLC34A1

## positive regulation of corticotropin-releasing hormone secretion
Any process that activates or increases the frequency, rate or extent of the regulated release of corticotropin-releasing hormone from a cell. (Gene Ontology, GO_0051466)
Genes: TNFSF11

## negative regulation of t-helper 1 cell differentiation
Any process that stops, prevents, or reduces the frequency, rate or extent of T-helper 1 cell differentiation. (Gene Ontology, GO_0045626)
Genes: IL4R, JAK3, TNFSF4

## flavone metabolic process
The chemical reactions and pathways involving flavones, a class of pigmented plant compounds based on 2-phenyl-4H-1-benzopyran-4-one (2-phenylchromone). (Gene Ontology, GO_0051552)
Genes: PPARGC1A, UGT1A1, UGT1A10, UGT1A7, UGT1A8, UGT1A9

## regulation of serine-type peptidase activity
Any process that modulates the frequency, rate or extent of serine-type peptidase activity. (Gene Ontology, GO_1902571)
Genes: CR1, SERPINA1, SPINK1, SPINK5

## regulation of type ii hypersensitivity
Any process that modulates the frequency, rate, or extent of type II hypersensitivity. (Gene Ontology, GO_0002892)
Genes: C3, FCER1G

## negative regulation of telomere maintenance via telomerase
Any process that stops, prevents, or reduces the frequency, rate or extent of the addition of telomeric repeats by telomerase. (Gene Ontology, GO_0032211)
Genes: ACD, PIF1, PML, POT1, TERF1, TINF2

## positive regulation of cardiac muscle adaptation
Any process that increases the rate, extent or frequency of the process in which cardiac muscle adapts, with consequent modifications to structural and/or functional phenotypes, in response to a stimulus. Stimuli include contractile activity, loading conditions, substrate supply, and environmental factors. (Gene Ontology, GO_0010615)
Genes: PPP3CA, TRPC3

## 3'-phospho-5'-adenylyl sulfate transmembrane transport
The directed movement of 3'-phospho-5'-adenylyl sulfate across a membrane. (Gene Ontology, GO_1902559)
Genes: SLC35B2

## chemokine (c-c motif) ligand 19 signaling pathway
A series of molecular signals initiated by the binding of the C-C chemokine CCL19 to a receptor on the surface of a cell, and ending with regulation of a downstream cellular process, e.g. transcription. (Gene Ontology, GO_0038115)
Genes: CCR7

## ciliary receptor clustering involved in smoothened signaling pathway
Grouping of smoothened or patched receptors in a cilium, contributing to the smoothened signaling pathway. (Gene Ontology, GO_0060830)
Genes: IFT122, NME7, SSNA1, WDR19

## regulation of dendritic cell cytokine production
Any process that modulates the frequency, rate, or extent of dendritic cell cytokine production. (Gene Ontology, GO_0002730)
Genes: BST2, JAK3, NOD2

## evasion or tolerance of defenses of other organism involved in symbiotic interaction
Any process, either active or passive, by which an organism avoids or tolerates the effects of a second organism's defense(s), where the two organisms are in a symbiotic interaction. Defenses may be induced by the presence of the organism or may be preformed (e.g. physical barriers). (Gene Ontology, GO_0051834)
Genes: EIF2AK2, SMAD3, TGFB1

## regulation of metaphase/anaphase transition of meiotic cell cycle
Any process that modulates the frequency, rate or extent of metaphase/anaphase transition of meiotic cell cycle. (Gene Ontology, GO_1902102)
Genes: MOS

## fatty acid elongation, saturated fatty acid
Elongation of a saturated fatty acid chain. (Gene Ontology, GO_0019367)
Genes: ELOVL1, ELOVL3, ELOVL4, ELOVL6, ELOVL7

## protein o-linked glycosylation via serine
The glycosylation of protein via the O3 atom of peptidyl-serine, forming O3-glycosyl-L-serine; the most common forms are N-acetylgalactosaminyl, mannosyl, galactosyl, and xylosyl serine. (Gene Ontology, GO_0018242)
Genes: GALNT1, GALNT2, GALNT3

## vacuolar proton-transporting v-type atpase complex assembly
The aggregation, arrangement and bonding together of a vacuolar proton-transporting V-type ATPase complex, proton-transporting two-sector ATPase complex that couples ATP hydrolysis to the transport of protons across the vacuolar membrane. (Gene Ontology, GO_0070072)
Genes: ALDOB, ATP6V0A1, ATP6V0A2, ATP6V0A4, TCIRG1, VMA21

## vasodilation by norepinephrine-epinephrine involved in regulation of systemic arterial blood pressure
A process that results in an increase in the diameter of an artery during the norepinephrine-epinephrine response to blood pressure change. (Gene Ontology, GO_0002025)
Genes: ADRB1, ADRB2, ADRB3

## positive regulation of brown fat cell proliferation
Any process that activates or increases the rate or extent of brown fat cell proliferation. (Gene Ontology, GO_0070349)
Genes: FGF16

## positive regulation of mast cell chemotaxis
Any process that increases the rate, frequency or extent of mast cell chemotaxis. Mast cell chemotaxis is the movement of a mast cell in response to an external stimulus. (Gene Ontology, GO_0060754)
Genes: VEGFD, VEGFC

## golgi to plasma membrane cftr protein transport
The directed movement of Cystic Fibrosis Transmembrane conductance Regulator (CFTR) protein from the Golgi to the plasma membrane. (Gene Ontology, GO_0043000)
Genes: KRT18

## positive regulation by host of viral process
A process in which a host organism activates or increases the frequency, rate or extent of the release of a process being mediated by a virus with which it is infected. (Gene Ontology, GO_0044794)
Genes: APOE, PC, PPIB, TBC1D20, VAPA, YTHDC2

## regulation of synaptic vesicle fusion to presynaptic membrane
Any process that modulates the frequency, rate or extent of synaptic vesicle fusion to the presynaptic membrane. (Gene Ontology, GO_0031630)
Genes: GRIK5, RAB3A, STXBP1

## regulation of viral budding via host escrt complex
Genes: MVB12A, SNF8, TSG101, VPS37B, VPS4A

## susceptibility to natural killer cell mediated cytotoxicity
The process of causing a cell to become susceptible to natural killer cell mediated cytotoxicity. (Gene Ontology, GO_0042271)
Genes: CADM1, PVR, NECTIN2

